Organism: Mus musculus
Source: Gene Ontology annotations
Aspect: biological process
Evidence codes: IDA direct assay; IMP mutant phenotype

Genes annotated directly (2):
- Gsdma3 (gasdermin A3): acts upstream of or within, IDA (occurs in hair follicle) PMID:25860385
- Fermt1 (fermitin family member 1): involved in, IMP PMID:24681597

GO term: negative regulation of timing of anagen
Any process that stops, prevents, or reduces the frequency, rate or extent of timing of anagen, the growth phase of the hair cycle.
Identifier: GO:0051886
Parent terms: is a negative regulation of hair follicle maturation; is a regulation of timing of anagen
Regulates: negatively regulates anagen
